Set: 16527891-Table1
Species: Homo sapiens
Database: Harmonizome dataset GeneSigDB Published Gene Signatures
Study: PMID:16527891
Link: http://genesigdb.org/genesigdb/signaturedetail.jsp?signatureId=16527891-Table1
Set type: PubMedID
Association: gene-PubMedID associations by PubMedID of publication reporting gene signature
Measurement: association by data aggregation

Genes (20):
AKAP12 ARPP21 COCH DENND2D DLK1 EBF1 GIMAP6 GNPDA1 GPR176 IFIT1 IFITM1 IGHV5-78 MME PAX5 PTH2R RAB27B SHISA2 SIK1 VPREB3 XK
